Organism: Rattus norvegicus
Source: miEAA, Cellular miRNAome Highly expressed mature

microRNAs (12):
- rno-miR-181a-5p
- rno-let-7c-5p
- rno-miR-127-3p
- rno-miR-100-5p
- rno-miR-22-3p
- rno-let-7i-5p
- rno-miR-148a-3p
- rno-miR-92a-3p
- rno-miR-21-5p
- rno-miR-27a-3p
- rno-miR-125b-5p
- rno-let-7f-5p

microRNA set: Highly expressed in Smooth muscle cell carotid artery
